GO term: cyclin-dependent protein serine/threonine kinase inhibitor activity
Species: Candida albicans SC5314
Database: Gene Ontology annotations
Description: Binds to and stops, prevents or reduces the activity of a cyclin-dependent protein serine/threonine kinase.
Identifier: GO:0004861
Synonyms: cyclin dependent protein kinase inhibitor activity
Parent terms: is a cyclin-dependent protein serine/threonine kinase regulator activity; is a protein serine/threonine kinase inhibitor activity
Aspect: molecular function
Evidence codes: IGI genetic interaction

Genes annotated directly (1):
- SOL1 (Sol1p): enables, IGI with SGD:S000004069 PMID:15814839
